Organism: Canis lupus familiaris
Source: Gene Ontology annotations
Aspect: cellular component
Evidence codes: IBA biological aspect of ancestor; IEA electronic annotation

Genes annotated directly (3):
- NAA35: part of, IEA; IBA
- NAA38: part of, IEA
- NAA30: part of, IBA; IEA

GO term: NatC complex
A conserved complex that catalyzes the transfer of an acetyl group to the N-terminal residue of a protein acceptor molecule that has a Met-Ile, Met-Leu, Met-Trp, or Met-Phe N-terminus. In Saccharomyces the complex includes Mak3p, Mak10p, and Mak31p.
Identifier: GO:0031417
Synonyms: N-terminal acetyltransferase C complex
Parent terms: is a N-terminal protein acetyltransferase complex
